# PLA2R1

Organism: Homo sapiens
Source: Harmonizome dataset Pathway Commons Protein-Protein Interactions
Set type: interacting protein
Association: protein-protein associations from low-throughput or high-throughput protein-protein interaction data
Measurement: association by data aggregation

phospholipase A2 receptor 1, 180kDa. This gene represents a phospholipase A2 receptor. The encoded protein likely exists as both a transmembrane form and a soluble form. The transmembrane receptor may play a role in clearance of phospholipase A2, thereby inhibiting its action. Polymorphisms at this locus have been associated with susceptibility to idiopathic membranous nephropathy. Alternatively spliced transcript variants encoding different isoforms have been identified.[provided by RefSeq, Sep 2010] (NCBI Entrez Gene Database, 22925)

Genes (2):
- PLA2G10 (phospholipase A2 group X)
- PLA2G2A (phospholipase A2 group IIA)

Link: http://www.ncbi.nlm.nih.gov/gene/22925
